Gene set: mmu-miR-216b
Species: Mus musculus
Database: Enrichr library TargetScan microRNA 2017
Set type: predicted targets of a microRNA
Resource: http://www.targetscan.org/

Genes (1840):
Rab3b, Mrps7, Cyp4x1, Hs6st2, Sv2b, Snai2, Tmem120b, Ywhab, Sh3bgrl, Chmp1a, Map3k3, Mical2, Bnip3l, Pum2, Hoxa1, Zfp106, Slc35f1, Mms22l, Leo1, Tnfsf10, Spata6, Slc17a7, Lmo2, Fam199x, Mtss2,
Usp51, Pnpla5, Ermn, Slc5a7, Itga4, Pdlim5, Rasgrp4, Mmgt1, Nsd2, Megf9, Rab40b, Gnao1, Cabp5, Urod, Gfi1, Rfx7, Abcd2, Psap, APCDD1L, Pip4k2a, Aff1, Nolc1, Gria1, Socs6, Fam20b,
Pde4d, Cdon, Stxbp5, Myo9b, Glcci1, Il36rn, Prlr, Ppp2cb, Nap1l2, Trrap, Rest, Htr4, Col14a1, Cox14, Pitpnb, HMHB1, Slc35d1, Cab39, Spred1, Borcs5, Elmo1, Tmem169, Fignl2, Gcg, Fras1,
Mxra7, Nap1l1, Srek1ip1, Sec24a, Serpinb5, Pde11a, Plaat1, Slc25a37, Galnt4, Cnot6l, Kcnj3, Mbd1, Kdsr, Fam216b, Cyfip2, Tmem200b, Tgfbr1, Nxpe3, Sox12, Atp6v1c2, TTC30A, Mtmr7, Tmem33, Panx3, Tnc,
Prok2, Tmem215, Sh3bp5, Rmi2, Ccr5, Gfra1, Slc4a4, Rgl1, Itgav, Rab8b, Smarce1, Ccnjl, Psip1, Il10, Rpl15, Gdpd2, Caap1, Mapk1ip1l, Fzd3, Ormdl2, Pggt1b, Zic5, Inka2, Inpp4a, Vti1a,
Rab11a, Nostrin, Golph3l, Pcdhb12, Myo3a, Thnsl1, Mobp, Cpxcr1, Slc25a31, Hhat, Ascl1, Tmem164, Mfsd8, Cc2d1b, Nr2c2, LILRB2, Nfia, Dot1l, Adrb2, Reep3, Foxr2, Zdhhc20, Nell2, Sumo1, Bmpr2,
Plxna1, Slc45a3, Camta1, Msl1, Slc17a6, Maf, Antxr2, Fzd7, Zfp36l2, Tal1, Ube2d4, Msx2, Dnajc14, Zfand6, Trpc5, Ormdl3, Evi2b, Dok4, Pdxp, Slc1a2, Plcxd3, Cux1, Smchd1, Galntl6, Wdr82,
Klhl4, Sox11, Fbxo3, Ctcfl, Itga6, Ppm1b, Dnajb5, Niban1, Rapgef5, Tmprss11a, Fxyd3, Esyt2, Cpox, Ehf, Krcc1, Ermp1, Bbs1, Wnk1, Csnk1g1, Cbx1, Tmem209, Shisa6, Slc27a5, Col6a5, Sorbs1,
Trak2, Prkn, Tob2, Ap1b1, Pknox1, Aff4, Ss18, Tbcel, Rapgef6, Ric8b, Asph, Ogt, Mylk3, Sh3bp2, Rprd2, Mtmr2, Cyp1a1, Mest, Tmem237, Sdhaf1, Cfl2, Dsg1a, Tmem38b, Foxd4, Nek1,
Col4a4, Ugt2b5, Kif2a, Usp46, Msx1, Dr1, Mtcl1, Igf1r, Slc5a8, Pacs2, Slc49a4, Rpa1, Oosp2, Mbip, Agbl2, Tef, Rnf138, Gpr158, Cdc23, Nfkbiz, Bcl2, Polr3h, Klhl17, Lmo3, Plcg2,
Mcoln3, Atg12, Api5, AMY2A, Nid1, Trdn, Rnd3, Fam107b, Lrp12, Ska2, Asb11, Zbtb44, Dnajc13, Jade2, Far1, Heyl, Clspn, Nhlh2, Carf, Klhl18, Pde5a, Derl1, Cylc2, Impact, Ccnyl1,
Tspyl1, Ogdh, Irgq, PBOV1, Rtl3, Kif14, Hlf, Crispld2, Clgn, Phb1, Scn7a, Cobl, Slamf8, ZNF671, Pml, Jun, Mboat1, Epgn, Lifr, Slc7a14, Twist1, Zfp423, Supt3, Fgd4, Fam149b,
Podxl, Srp14, Gng3, Calb1, Cul5, Sstr1, Nabp1, Set, Edem1, Agps, Samd4, Tmprss11b, Ajap1, Ube2b, Phyhipl, Nav3, Nfyb, Usp9x, Fa2h, Ids, Terf2, Cacna2d4, Entpd1, Hmgxb4, Kmt5b,
Tmigd1, Cep76, Ntng1, ACSM2B, Naa30, Zdhhc5, Rad9a, Scn4b, Ubxn7, Cds1, Tomm34, Aqp5, Setd3, Foxo4, Tspan2, Fam81a, Lpcat2, Dlgap1, F2r, Steap3, Ntrk2, Ppp3r1, Purg, Napg, Frem2,
Cd6, Sntb1, Sec14l3, Mtdh, Unc80, Col8a1, Map2k6, Ank3, Emx2, Npy2r, Bhlhb9, Nek6, Bicdl1, KIAA0100, Ahi1, Olig3, Arhgap28, E2f6, Ppargc1b, Pigh, Gne, Cdx2, Dstyk, Sema6d, Uck2,
Nhsl1, Triobp, Dcx, Def8, Zfp652, ZNF154, Nusap1, Rbm12, Cwc15, Nalcn, Phip, Bicra, Foxe1, Vstm2b, Dhrs11, Isca1, Fam107a, Cyp51, Tada2b, Fam53a, Mtcl3, Cmtm8, Gpatch8, Baiap2l1, Il22ra2,
Prickle2, Tnfaip2, Gpr137b, Mical3, Rcan1, Ermap, Pkp4, Setd7, Dicer1, Hoxb8, Pde1b, Aldh3a2, Kpna3, Tbc1d22a, Chst3, Gpr12, Mdk, Zmat3, Son, Krtap24-1, Ppp6r3, Otub1, Atg2b, Rhot1, Pde6a,
Gramd1c, Tmem35a, Slc39a7, Sh3tc2, Nipa1, Taf5l, Myb, Cers3, Pa2g4, Slco2b1, Trim33, Dlc1, Dcun1d1, Hdlbp, FAM180B, Gch1, Msr1, Itpkb, Vapb, Nmt2, Cybrd1, Iqsec3, Rce1, Aarsd1, Pls1,
Rhov, Polr3g, Cmtm6, Ncaph, Med12l, Chrne, Ccdc6, Ammecr1l, Abl2, Osbpl1a, Cd84, Cdc42se2, Sarm1, Rptn, Nmnat2, Glud1, Shc4, KRT37, Npr3, Spata2, Mbnl3, Rhbdf2, Ptger4, Cdcp1, Sox1,
Epha4, Inf2, Sox2, Nampt, Nap1l4, Atf6, Ttc38, Cep57, Akt1s1, Abca5, Purb, Tenm1, Hr, Zfp697, Mtf2, Exph5, Synpo2, C1ql3, Aicda, Plekhh2, Utp15, Abhd3, Cbx5, Zfr, Irf2bpl,
Phf21a, Gnl3l, Hbegf, Exoc8, Spry3, Katnal1, Klhl28, Ezh1, Phf1, Astn1, Rit1, Akap6, Ccbe1, Nphs2, Fndc3b, Slc46a3, Desi2, Lrch1, Rfx4, Mpc2, Rmdn2, Sh3kbp1, Tent2, Farp1, St6galnac3,
Atp7a, Fhip2a, Six4, Pus7, Lrrc15, Wipi2, Fmnl2, Lrp8, Mnt, Pappa, Raph1, Impa1, Camk1d, Slc66a2, Setdb1, Klhl20, Opcml, Mctp2, Hjv, VDAC1P5, Adamts9, ZNF469, Ung, Enkur, Srsf7,
P2rx7, Eif1ax, Ky, Nlgn2, Prr5l, Tor2a, Uvrag, Sptssb, Neurod4, Anapc11, Sbno1, Fubp3, Nt5c2, Irf6, Fads1, Zeb2, Scai, Slc25a30, Tecpr2, Sgcd, Ankrd55, Cemip, Dach1, Col12a1, Syngr1,
Raly, Slc33a1, Dcun1d4, Tsc22d3, Eef1d, Dnah5, Cpsf6, Cd55, FOXD4L1, Khnyn, Ppm1e, Rgs13, Marf1, Brd4, Pabir2, Foxp2, Them4, Map6, Tars3, Diaph1, Zbtb14, Zbtb9, Epm2aip1, Cpeb4, Hat1,
Tmem236, Gpt2, Neil3, Gria4, Hoxa11, Cep350, Elfn2, Afg2b, Egr3, Gxylt1, Gpr26, Pex1, Ucp3, Tmem64, Fasl, Cxadr, Epm2a, A2m, Mef2a, Tnfsf4, Litaf, Chml, Dpp6, Ifnlr1, Serpinb13,
Zmym2, Dbt, Gpr19, Evi5, Cybb, Myocd, Cadm2, Marchf1, Arhgap26, Zbtb21, Gatad2b, Plxna4, Nploc4, Myo3b, Tmie, Fam169a, Xrcc6, Ak4, Ncan, Or9q1, Cdh8, Slc17a8, Taf5, ZNF449, Kcnc1,
Zc3h6, Zfp207, Hook3, Txlng, Tes, ARGFX, Bdh2, Shroom2, Ndrg4, Limd2, TP53BP2, Itch, Dnah14, Pbld1, Gucy1a1, Tmem168, Elovl6, Dgcr2, Ints6l, Grb2, Ccser2, Gtf3c3, Ptprk, Tmod3, Ubtd2,
Clip3, Med8, Cntln, Adarb2, Cxcl5, Adap2, Gata6, Yaf2, Agpat5, Rrm1, Rab11fip1, Stk26, Pde7b, Qrsl1, Adamtsl3, Mfap3l, Myadm, Mblac2, Pura, Mtmr14, Mmp13, Csnk2a1, Stk4, Chchd7, Peak1,
Ptger3, Nkd1, Fhip1a, Prss45, Ipo11, Cdkn1b, Cxcl1, Lrp4, Sost, Slc35a1, Cys1, St8sia4, Sec22a, Tmem161b, Dtna, Rbm20, Sh2d4a, Dcp2, Xpr1, FOXD4L6, Tmem182, Tnfrsf9, Klf12, Slc6a14, Mmp24,
Man2a1, Fbxo48, Dlx2, Rbm27, Pex2, Zscan18, Socs4, Slc30a6, Mat1a, Fgf7, Mybl1, Nmu, Sntb2, Lcp2, Tmt1b, Cry1, Zdhhc3, Taf8, Ahcyl2, Abcc4, Foxp1, Clec16a, Etv6, Actn1, Fgf12,
Adamts6, Top2a, Slc13a3, Scml4, St3gal4, Tbx2, Rassf2, Lysmd1, Hmga2, Sez6l, Atad1, Sobp, Frmd4a, Tfam, Pthlh, Usp45, Lypd6, Slc39a11, Suz12, U2surp, Ackr2, Syt1, Dazap1, Mcts1, Ptch1,
Habp4, Sash3, Elk4, Fem1c, Rab1a, Ncbp3, Adam22, Sufu, Fgfr1, Zfp667, Aak1, Srek1, Larp4, C1ORF21, Muc20, Boll, Nipal3, Plag1, Rnmt, Nsd3, C7ORF43, Arl6ip1, Cnot7, Kmt2a, Smad4,
Ubr1, Foxj3, Bicral, Rai14, Cyb5b, Myo1b, Egln1, Metrnl, Akap11, Pdgfra, Reg4, Klhl12, Bpnt2, Ca12, Rspo4, Dpysl2, Sec24b, Rab39b, Prdm6, Pak1, Mn1, Spata6l, Cd68, Ppp6c, Gabpa,
Rnft2, Serpine1, Slc1a4, Zfp532, Lclat1, Pax3, Tex261, Ankrd40, Adrb1, Spcs3, Pde10a, Btn1a1, Rundc3a, Pbx1, Acot8, Pde4b, Tbkbp1, Apba1, Bdp1, Egflam, Masp1, Wdr37, Dnajc6, Glra3, Ano5,
Parp11, Hapln4, Tmem218, Ascc3, Smim3, Ppm1a, Wnt8b, Etv3l, Kdm5a, Tfrc, Aff2, Nfix, Rbm41, Sulf1, Rs1, Icmt, Auts2, Oas1b, Serf2, Atp1a2, Pxmp2, Hdac8, Csmd3, Ttbk2, Csk,
Hemk1, Slc25a16, Sh3rf1, Tmprss2, Smg6, Bltp3a, Zfp521, Denr, Il25, Asic1, Rnf149, Jak2, Slc25a33, Atp1b4, D630045J12Rik, Mkln1, Macc1, Bag4, Rasgrp2, Fbrs, Maoa, Glipr2, Slc2a3, Appl1, Gnb1,
Rhoh, Ralgps2, Marchf5, Zcchc24, Crebrf, Pef1, Zdhhc21, Mageb1, Spin4, Dpy19l4, Dusp16, Crisp2, Nucks1, Acsl4, Chm, Alcam, Gtf3c4, Sh3bgrl2, Zfp341, Btbd1, Nup54, Tor1aip2, Ccn4, Ap1s3, Eaf1,
Ranbp10, Nbeal1, Pip4p2, Stx7, Stx2, Gspt1, Ece2, Nhlrc3, Trim24, Slc2a4, Rph3a, Apold1, Cux2, Asic4, B3gnt5, Dpyd, Eid1, Tagln2, Zcchc17, Apbb2, Nmd3, Tlcd4, Slitrk5, Mapk1, Stx6,
Vcpip1, Nexmif, Tnpo1, Fto, Etv5, Arhgef6, Ebf1, C3ORF38, Fcho2, Col8a2, Cdh13, Pcgf5, Cds2, Cacna1e, Erbin, Cfap57, Gad1, Hook1, Ufl1, Grin2a, Uba6, Pcdh11x, Aldh18a1, Pcsk2, Srl,
KIAA0368, Runx1t1, Dusp15, Vangl1, Necap2, Trim66, Kctd12, Triqk, Cask, Sack1a, Kif13b, Srgap1, KIAA1324L, Npat, Nxph2, Fmn1, Phc2, Ccdc50, Amn1, Slc31a1, Mtmr12, Dixdc1, Dram2, Pou4f2, Mpp7,
Osmr, Gpd2, C6ORF120, Snx13, Scamp1, Faap20, Pds5b, Vps39, Mpzl2, Lysmd4, Patz1, Gan, Pten, Mrpl12, Neurog2, Thrb, Dzip1, Arhgap29, Cntn3, Il15ra, Tbc1d12, Snip1, Itpripl2, Eif2b1, Thumpd1,
Zxdc, Sema5a, Atp6v0e2, Rab27b, Gpr39, Septin7, Ret, Snrk, Ccdc86, LIMS4, Slc39a8, Cgref1, Rnf144a, Lrrtm3, Ush2a, Vps35, Dpysl3, Galnt15, Uchl5, Cdc25b, Tfcp2, Cyp39a1, Fbxo32, Rab22a, Stxbp3,
Taok1, Rbms3, Nrxn3, Aldh5a1, Cdc14a, Ca5b, Iba57, Mmab, Zfp2, Amotl1, Zfp148, Arf6, Uso1, Rab6b, Kdr, Olfml1, Ark2c, Esr1, Ccdc59, Adam28, Erlec1, Igf2bp2, Tmf1, ZNF853, Scel,
Smpdl3b, Mycl, Vwa3b, Sox4, Creb5, Csnk1e, Tmod2, Syt15, Ksr2, Csrp1, Hdac11, Mras, Ildr2, Pcbp3, Nfatc3, Clec12b, Gata3, Cdc42bpa, Arl10, Mindy2, Tet3, Ankrd33b, Bahcc1, Il17ra, Unc5c,
Fbxo33, Tshr, Senp2, Cldn12, Catspere1, Nadsyn1, Slc25a22, Tmem179, Klkb1, Gm13377, Gata4, Xpo6, Nrg3, Coa5, Atcay, Mlec, Helz, Swap70, Sphkap, Runx1, Alkal2, L2hgdh, Lztfl1, Iqsec2, Cd226,
Ttc33, Lpp, Mtmr9, Cacna2d2, Ctbp1, Atg13, Glyatl3, Bcl2l11, Manba, Cdr2l, Rbm33, Hs6st3, Tpd52, Nrg2, Tspyl5, Med23, Sdhc, Trp53inp2, Rbm48, Pakap, Cav3, Cachd1, PCDH11Y, Ccpg1, Zscan29,
Ppp1r9a, Capza2, Jph4, Ube2ql1, Igfbp3, Mapt, Flrt2, Atg5, Pxmp4, Mdga2, Mtm1, Dap, ZNF189, Fbxo8, Glis3, Vhl, Kcnk5, Lgi2, Pirb, Ttpal, Higd1a, Myo5a, Gpr156, Vav2, Tead2,
Slc7a2, Lsamp, Dlg2, C5ORF63, Emcn, Susd3, Rnd2, Mcm9, Samsn1, Cic, C15ORF61, Hacd3, Efcab3, Cped1, Galm, Epha5, SMR3B, POC1B-GALNT4, Usp9y, 6430548M08Rik, Hgf, Ide, Ap4e1, Tlcd5, Fut8,
Wasf3, Nr2c1, Shc3, C10ORF88, Luzp1, Cyp1b1, Trim2, Zhx3, Brwd3, Mboat2, Impg1, Cnot4, Stk17b, Xkr4, Zdhhc9, Usf3, Tmem207, Bcas3, Rps6ka4, Pax6, Rcc1, Lamc2, Dthd1, Cd83, Tmem220,
Gdf11, Cd80, Nlrp3, Ube2d1, Eif4e, Tcaf1, Grpel2, Rac1, Sh2d5, Crebzf, Ttn, Grik3, Ube2h, C1ORF226, Fam120a, Dok6, Nfat5, Rprd1b, Enah, Slc35e2, Col19a1, Rnf6, Hdac2, Tbrg4, Havcr2,
Pdpk1, Kdm7a, Ing1, Cgnl1, Gpc6, GABPAP, Zfp609, Sh3pxd2a, Plek, Tigit, Ipo9, Ctla4, Odam, Epha6, Crebbp, B4galt6, Gas1, Ibsp, Trim8, Apaf1, Slc44a1, Arhgap20, Cd2bp2, Slc1a3, Cmtr2,
Fam13a, Osbpl8, Fndc3a, Chmp1b, Ms4a4a, HIST2H2BF, Tm9sf3, Metap1, Spock1, Lrrc19, Xk, Ets1, Antxr1, D130043K22Rik, Crispld1, Psma1, Becn1, Tbl1xr1, Tmem170b, Colgalt1, Stau2, Ppm1k, Kctd7, Synm, Spns2,
Fstl5, Kbtbd2, Hey2, Strbp, Slu7, Cpn2, Ccng2, ZNF674, Stk32b, Itih5, Fam43b, Lix1, Ano4, Pgap1, Rps6kc1, Dpy19l3, Slc12a3, Fut4, Adgrl3, Wwox, St8sia1, ZNF862, Filip1, Bahd1, Cmya5,
Ppp4r3b, Calu, Tcf19, Golga7b, Prpf40a, Ces4a, Gbp2b, Pld1, Abtb3, Sst, Cd3g, UGT2B15, C17ORF107, Pclo, Cebpg, Mrpl17, Fhl3, Pou4f1, Bcat1, Smarca5, Clint1, Prdm16, Gfap, Tanc1, Dcaf12l1,
Grem2, Gabra2, Dusp6, Strn, Esrrb, Bend3, Dusp3, Rlim, C5ORF24, Rnf144b, St7l, Sgsm2, Rnf182, Tln2, Tmem230, Scn2a, Uba3, Osbpl3, Elf3, Enc1, Nudt18, Hnf4g, Tns3, Cck, Fam120c,
E2f4, Dock3, Pfas, FOXD4L3, Skp1, Emx1, Taf7l, Prxl2a, Specc1l, Adipoq, Nek2, Mertk, Foxn3, Oga, Zdhhc2, Srrm4, Aebp2, Grem1, LIMS3, Poc1b, Scube3, Mid2, Snx30, Acvr1c, Zfp661,
Pate1, Gpat3, Erc1, Leng8, Mrs2, Ikzf2, Ect2l, Tut7, Dock4, Eea1, Wwc2, Spin1, Ipcef1, Gabrb1, Prdm8, Cyria, Lancl3, Nts, Ikbkb, Grsf1, Smarcad1, Prss50, Arrdc4, Lin52, Ammecr1,
Tapt1, Sc5d, Ncoa7, Mmp25, Kif1b, Rnf139, Ptbp1, Pusl1, Arhgef7, Artn, Ptgfr, Or4n4, Ror2, Rora, ADSS, Zbtb7a, Marcks, Rsbn1, Ptgs2, Tent4b, Sgms1, Rap1b, Diablo, Dlg1, Dcun1d5, Lekr1,
Pdgfd, Klhl15, Pax9, Gabrb2, Cd44, Pdcd2, Dock11, Atp8a2, Onecut2, Rasgef1a, Nrcam, Pax7, APOBEC3H, Aph1b, Arhgef9, Pgr, Klhl5, Tbc1d8b, Bnip2, Vtcn1, Hgsnat, Golga4, Rida, Irf2bp2, Rnf2,
Dsel, Erp27, Xpo4, Cd47, Tgfb2, Fmo2, Ankhd1, Matn1, Cngb3, Scaf8, Wdr33, Setdb2, Smc1b, ACSM2A, Ppp3cb, Stmn3, Btf3l4, Spidr, Ece1, Rabgef1, Trmt6, Gpr180, Fez1, Lzts1, Dnajb9, Rps6ka5,
Samd12, Zfc3h1, Capstert, Esrrg, Slc6a2, Zfp280d, Arhgef3, Zbtb2, Arl3, Clec3a, Rab11fip3, Txnrd3, Tbc1d23, Bbx, Ino80d, Ilf3, Osgin2, Gem, Cav1, Ryr2, Tfec, Steap2, Sp4, Rimklb, Pip5k1b,
Dclk1, Ccnd1, C8ORF86, Npas3, Gimap8, Gna12, Asb1, Wdr1, Dyrk1a, Rbbp6, Nwd2, Fut9, Phc3, Rab11fip2, Ago2, Nr3c1, Spop, Trmt9b, C16ORF52, Gipc1, Cmtm4, Lima1, Col5a3, Mre11a, Zbtb33,
Zdhhc22, Myf6, Exoc2, Azi2, Zscan30, Nanp, Agap1, Sec61a2, Iah1, Traf4, Usp28, ZNF384, Gbp3, Prpf38b, Sestd1, Cth, SPACA5B, Fchsd1, Crtc1, Kbtbd12, Mfsd1, Celf1, Zfp653, Crebl2, Stk38l,
Trmt1l, Ric3, Mga, Rps6ka3, Sdk2, Gpr137c, C8ORF34, Sgpl1, Zfp592, Cyld, Stard13, Lrrfip1, Tdrd1, Limd1, Klf8, Khk, Unc5d, Xylt1, Clcn5, Etf1, Fcrl1, Mcm10, Foxd1, Hexim1, Cnpy1,
Mthfr, Nras, Kif1c, Amotl2, Msn, Tmem255a, Ccdc87, Tasor, Tent5a, Htt, Grin2b, Pdk3, C14ORF37, Celf2, Rasgrp3, Relb, Ubr5, Erbb4, Plaa, Ccnc, Yme1l1, Dgcr8, Amy1, Tcf4, Riox2,
Rimbp2, Slc41a1, Cysltr2, Hs3st1, Qki, Ttc23, Rasl12, Ncoa4, Chrd, Bdh1, Cep170b, Zfp704, Cdc25a, Hycc2, Pdgfa, Pcdhb7, Slc26a4, Parva, Slc26a2, Prpf39, Opa1, Eif2s1, Ercc6l2, Nebl, Ankrd22,
Pde6c, Tafa5, Nfx1, Copb2, Wnt3a, Rnf14, Pla2g4e, Syn2, Pafah1b1, Nkx2-4, C2ORF71, Mipol1, Bend4, Epb41l1, Chst15, Lamp2, Kidins220, Mlh3, Rcor1, Eps8, Bloc1s4, Med22, Cdkl2, Smr3a, Vta1,
Ostf1, Gprin3, Spats2l, Zfp710, Pwwp2a, C14ORF166, Micu3, Pdha2, Fam3c, Map3k13, Trim45, Tmem117, F9, Nsd1, Cntf, Lrat, Arhgap32, Mecp2, Plpp3, Nat8l, Atp23, Adamts14, Specc1, Tspan11, KIAA0408,
Prtg, C15ORF41, St18, Sav1, BTN3A2, Lratd2, Samd5, Klhdc10, Slc25a44, B3glct, Ankrd34c, Smyd5, Pgm2l1, Etnk1, Pigf, Maml3, Tnks2, Cdk6, Retreg1, Sh3pxd2b, Dpp10, Dbndd1, Stk36, Ubn1, Slc4a10,
Atxn3, Cand1, Dele1, Ppp2r5c, Cep70, Lrrc38, Mob1b, Zfp365, Dgkb, Pkhd1, Slc7a11, Kcnd2, Abcg1, Mdga1, Klhl41, Zfp770, Gna13, Mpped2, Lcor, Mtmr3, Npr1, Il10rb, Iqcb1, Carns1, Pkn2,
Mapk10, Efnb2, Clic6, Sertm1, Smoc1, Sfxn1, Pxn, Shisal1, Ankrd50, Fhl2, Cog6, Tmx3, Aqp2, Ldlrad2, Themis, ZNF567, Slc26a11, Adamts5, Hmgb1, Ccndbp1, Bnipl, Orai3, Eda2r, Tnni1, Pimreg,
Kcnt2, Gcsh, Fzd5, Hsf2bp, Papolg, Ndfip2, Lrrc8b, Blcap, Reps2, Zfp618, Ttc9, Trp53i11, Slc22a15, Ppp1r2, Arhgef37, Coq3, Pcdhac1, Ikzf1, Zfp12, Ell2, Fgf5, Ash1l, Ccnj, Ets2, Epb41l2,
Timm10b, Pcmtd1, Zmynd11, Asf1a, Gpr107, Neo1, Rgs5, Stom, Kcnma1, Tmem74, Lrig1, Scamp5, Plp2, Npas2, Dtx4, Slain1, Adgrg6, Fmnl3, Zfp91, Cnot6, Sipa1l3, Spaca5, Xirp1, Rnf103, Gdf6,
Ddx21, Pou2f1, KIAA1147, Sun2, Tnrc6b, Pabpc5, Rab9b, Ing5, Trim58, Zfp629, KLK2, Gdap2, Phf3
